# detection of light stimulus

Organism: Macaca mulatta
Source: Gene Ontology annotations
Aspect: biological process
Evidence codes: IEA electronic annotation

The series of events in which a light stimulus (in the form of photons) is received and converted into a molecular signal.

Genes annotated directly (1):
- OPN4 (opsin 4): involved in, IEA

Further genes annotated to more specific terms (29):
- GNA11 (G protein subunit alpha 11)
- GUCY2F (guanylate cyclase 2F, retinal)
- OPN5 (opsin 5)
- CACNA1F (calcium voltage-gated channel subunit alpha1 F)
- GNAT1 (G protein subunit alpha transducin 1)
- CACNA2D4 (calcium voltage-gated channel auxiliary subunit alpha2delta 4)
- CABP1 (calcium binding protein 1)
- OPN1MW (opsin 1, medium wave sensitive)
- RHO (rhodopsin)
- CABP4 (calcium binding protein 4)
- GNAT3 (G protein subunit alpha transducin 3)
- OPN3 (opsin 3)
- RGS9BP (regulator of G protein signaling 9 binding protein)
- RGR (retinal G protein coupled receptor)
- GRM6 (glutamate metabotropic receptor 6)
- TULP1 (TUB like protein 1)
- PDE6C (phosphodiesterase 6C)
- CCDC66 (coiled-coil domain containing 66)
- CABP2 (calcium binding protein 2)
- PRCD (photoreceptor disc component)
- OPN1LW (opsin 1, long wave sensitive)
- RRH (retinal pigment epithelium-derived rhodopsin homolog)
- RPE65 (retinoid isomerohydrolase RPE65)
- GNAT2 (G protein subunit alpha transducin 2)
- A0A1D5QH92
- CHRM1 (cholinergic receptor muscarinic 1)
- ATP8A2 (ATPase phospholipid transporting 8A2)
- OPN1SW (opsin 1, short wave sensitive)
- ZNF319 (zinc finger protein 319)

Identifier: GO:0009583
Synonyms: detection of light
Parent terms: is a response to light stimulus; is a detection of external stimulus; is a detection of abiotic stimulus
Child terms with annotated genes: phototransduction (18); detection of visible light (15); detection of UV (1); light absorption (4); detection of light stimulus involved in sensory perception (15)
